Organism: Homo sapiens
Source: MSigDB 2026.2.Hs, Human Phenotype Ontology

Members (91):
- EDAR (ectodysplasin A receptor)
- CARS1 (cysteinyl-tRNA synthetase 1)
- SMARCAL1 (SNF2 related chromatin remodeling annealing helicase 1)
- SUZ12 (SUZ12 polycomb repressive complex 2 subunit)
- SIN3A (SIN3 transcription regulator family member A)
- DEAF1 (DEAF1 transcription factor)
- LPAR6 (lysophosphatidic acid receptor 6)
- SLC7A7 (solute carrier family 7 member 7)
- TP63 (tumor protein p63)
- GATAD2B (GATA zinc finger domain containing 2B)
- MED12 (mediator complex subunit 12)
- NSD1 (nuclear receptor binding SET domain protein 1)
- GJB6 (gap junction protein beta 6)
- RMRP (RNA component of mitochondrial RNA processing endoribonuclease)
- NBAS (NBAS subunit of NRZ tethering complex)
- CILK1 (ciliogenesis associated kinase 1)
- WNT10A (Wnt family member 10A)
- ITPR3 (inositol 1,4,5-trisphosphate receptor type 3)
- RAF1 (Raf-1 proto-oncogene, serine/threonine kinase)
- TRIM8 (tripartite motif containing 8)
- EDA (ectodysplasin A)
- NAA10 (N-alpha-acetyltransferase 10, NatA catalytic subunit)
- ITGA3 (integrin subunit alpha 3)
- GJA1 (gap junction protein alpha 1)
- MAP2K1 (mitogen-activated protein kinase kinase 1)
- EDARADD (EDAR associated via death domain)
- COL3A1 (collagen type III alpha 1 chain)
- KAT6B (lysine acetyltransferase 6B)
- TINF2 (TERF1 interacting nuclear factor 2)
- PUM1 (pumilio RNA binding family member 1)
- BRAF (B-Raf proto-oncogene, serine/threonine kinase)
- TRPS1 (transcriptional repressor GATA binding 1)
- CBL (Cbl proto-oncogene)
- CDH3 (cadherin 3)
- CDSN (corneodesmosin)
- SMAD4 (SMAD family member 4)
- RLIM (ring finger protein, LIM domain interacting)
- BCS1L (BCS1 ubiquinol-cytochrome c reductase complex chaperone)
- KCTD1 (potassium channel tetramerization domain containing 1)
- SIN3B (SIN3 transcription regulator family member B)
- TWIST2 (twist family bHLH transcription factor 2)
- KRT74 (keratin 74)
- FEM1B (fem-1 homolog B)
- SUOX (sulfite oxidase)
- DYM (dymeclin)
- KRT81 (keratin 81)
- SPINK5 (serine peptidase inhibitor Kazal type 5)
- BCL11A (BCL11 transcription factor A)
- OCRL (OCRL inositol polyphosphate-5-phosphatase)
- MSX1 (msh homeobox 1)
- MAP2K2 (mitogen-activated protein kinase kinase 2)
- KRT25 (keratin 25)
- PYCR1 (pyrroline-5-carboxylate reductase 1)
- PPP1R15B (protein phosphatase 1 regulatory subunit 15B)
- CSTB (cystatin B)
- ZFX (zinc finger protein X-linked)
- ALX4 (ALX homeobox 4)
- IFT140 (intraflagellar transport 140)
- ERCC2 (ERCC excision repair 2, TFIIH core complex helicase subunit)
- PORCN (porcupine O-acyltransferase)
- RNU4ATAC (RNA, U4atac small nuclear)
- ALMS1 (ALMS1 centrosome and basal body associated protein)
- EZH2 (enhancer of zeste 2 polycomb repressive complex 2 subunit)
- SATB2 (SATB homeobox 2)
- DSG4 (desmoglein 4)
- KRT86 (keratin 86)
- IFT43 (intraflagellar transport 43)
- SKIC3 (SKI3 subunit of superkiller complex)
- TSHZ3 (teashirt zinc finger homeobox 3)
- KRT83 (keratin 83)
- BRF1 (BRF1 general transcription factor IIIB subunit)
- XPO1 (exportin 1)
- HRAS (HRas proto-oncogene, GTPase)
- DCAF17 (DDB1 and CUL4 associated factor 17)
- WBP4 (WW domain binding protein 4)
- PCNT (pericentrin)
- LIPH (lipase H)
- ABCD1 (ATP binding cassette subfamily D member 1)
- REL (REL proto-oncogene, NF-kB subunit)
- HPD (4-hydroxyphenylpyruvate dioxygenase)
- FLNA (filamin A)
- KRAS (KRas proto-oncogene, GTPase)
- IFT122 (intraflagellar transport 122)
- GNPTAB (N-acetylglucosamine-1-phosphate transferase subunits alpha and beta)
- TRMT10A (tRNA methyltransferase 10A)
- PIGL (phosphatidylinositol glycan anchor biosynthesis class L)
- CTC1 (CST telomere replication complex component 1)
- WDR35 (WD repeat domain 35)
- HECTD4 (HECT domain E3 ubiquitin protein ligase 4)
- IKBKG (inhibitor of nuclear factor kappa B kinase regulatory subunit gamma)
- KRT71 (keratin 71)

Gene list: HP_FINE_HAIR
Fine hair. Hair that is fine or thin to the touch. [https://orcid.org/0000-0002-0736-9199]
Exact source: HP:0002213
